# generalized epilepsy with febrile seizures plus 1

Organism: Rattus norvegicus
Source: Alliance of Genome Resources disease annotations
Evidence codes: IEA electronic annotation

A generalized epilepsy with febrile seizures plus that has material basis in heterozygous mutation in SCN1B on chromosome 19q13.11.

Associated genes (1):
- Scn1b (sodium voltage-gated channel beta subunit 1): implicated via orthology, IEA based on SCN1B (Hsa)

Identifier: DOID:0111302
Synonyms: GEFS+1; GEFSP1; GEFS, type 1; generalised epilepsy with febrile seizures plus 1; generalised epilepsy with febrile seizures plus type 1; generalized epilepsy with febrile seizures plus, type 1
Parent terms: is a generalized epilepsy with febrile seizures plus
